Disease: neuronal ceroid lipofuscinosis 4
Species: Rattus norvegicus
Database: Rat Genome Database disease ontology annotations
Description: A neuronal ceroid lipofuscinosis that is characterized by autosomal dominant inheritance, onset of symptoms (psychiatric manifestations, seizures, cerebellar ataxia, and cognitive decline) in adulthood and has material basis in heterozygous mutation in the DNAJC5 gene on chromosome 20q13.
Identifier: DOID:0110720
Synonyms: autosomal dominant neuronal ceroid lipofuscinosis 4B; autosomal dominant neuronal ceroid lipofuscinosis 4B (Kufs type); CEROID LIPOFUSCINOSIS, NEURONAL, 4 (KUFS TYPE); CLN4B; CLN4B disease; DNAJC5-RELATED DISORDER
Parent terms: is a autosomal dominant disease; is a neuronal ceroid lipofuscinosis
Evidence codes: ISO sequence orthology

Genes annotated directly (1):
- Dnajc5 (DnaJ heat shock protein family (Hsp40) member C5): ISO from OMIM; ISO from ClinVar PMID:25741868
